# ANTXR1

Organism: Homo sapiens
Source: Enrichr library BioPlex 2017
Set type: proteins that physically interact with the named protein or belong to its complex
Resource: http://bioplex.hms.harvard.edu/

Genes (33):
B4GALNT4 CA11 CDC50A CNTNAP3 DMXL2 DNAJC12 ERF FCGRT FOXF2 GALNT7 H6PD HSPA5 IL13RA2 KIRREL1 MANEA MAP2K7 OBSL1 OCLN PC PCYOX1 PDIA5 PMEL POTEF PRMT2 RICTOR
RPL23 SAMD1 SPACA1 TUBA1A TUBA4A TUBB8 WFS1 WNT5A
